Compounds and their targets, Probes & Drugs
Organism: Homo sapiens
Each line gives the genes, then the name.

TLR4 (cellular pActivity 5.34) -> PD080351
TLR4 (cellular pActivity 5.34) -> PD231008
TLR4 (cellular pActivity 7.96) -> Loganetin
TLR4 (inhibitor, antagonist; biochemical pActivity 8.24; cellular pActivity 7.22; drug target) -> resatorvid
TLR4 (inhibitor; biochemical pActivity 8.82; cellular pActivity 8.82); LY96 (antagonist; drug target) -> ERITORAN
TLR4 (modulator); TLR2 (modulator) -> DEFOSLIMOD
TLR4 (partial agonist) -> CRX-555
TLR5 (biochemical pActivity 6.07; cellular pActivity 6.07) -> TH1020
TLR6 (agonist); TLR2 (agonist) -> Pam2CSK4
TLR7 (activator, modulator; biochemical pActivity 6.1; cellular pActivity 6.54; drug target); TLR8 (biochemical pActivity 5.05; cellular pActivity 5.05) -> Vesatolimod
TLR7 (agonist) -> ISATORIBINE
TLR7 (agonist) -> LOXORIBINE
TLR7 (agonist) -> compound 27 [WO2019226977A1]
TLR7 (agonist, modulator; biochemical pActivity 5.87; cellular pActivity 6.36); TLR8 (agonist, modulator; biochemical pActivity 5.21; cellular pActivity 5.43; drug target); NUDT1 (biochemical pActivity 5.69) -> RESIQUIMOD
TLR7 (agonist, modulator; biochemical pActivity 6.25; cellular pActivity 6.2; drug target); TLR8 (cellular pActivity 4.7) -> GSK2245035
TLR7 (agonist; biochemical pActivity 5.58; cellular pActivity 5.58; drug target) -> CPG-52852
TLR7 (agonist; drug target) -> AZD-8848
TLR7 (antagonist; biochemical pActivity 5.09; cellular pActivity 5.09) -> compound 10a [PMID: 31283223]
TLR7 (biochemical pActivity 5.48; cellular pActivity 5.55) -> Gardiquimod
TLR7 (biochemical pActivity 5.81; cellular pActivity 5.7); TLR9 (cellular pActivity 7.89) -> E6446
TLR7 (biochemical pActivity 6.08; cellular pActivity 6.08) -> GURETOLIMOD
TLR7 (biochemical pActivity 6.44) -> LHC165
TLR7 (biochemical pActivity 6.57; cellular pActivity 6.99) -> PF-4171455
TLR7 (biochemical pActivity 7.21) -> TLR7 agonist 2
TLR7 (biochemical pActivity 7.23; cellular pActivity 6.65) -> BBIQ
TLR7 (biochemical pActivity 7.52; cellular pActivity 4.82); TLR8 (biochemical pActivity 4.82; cellular pActivity 6.02) -> TL8-506
TLR7 (biochemical pActivity 8.34; cellular pActivity 8.14) -> DSR 6434
TLR7 (cellular pActivity 4.02) -> R 842
TLR7 (cellular pActivity 4.61) -> PD241225
TLR7 (cellular pActivity 4.77) -> PD241709
TLR7 (cellular pActivity 6.02) -> TLR7 agonist T7
TLR7 (cellular pActivity 6.19); TLR8 (cellular pActivity 5.8) -> T785 (hydrochloride)
TLR7 (cellular pActivity 6.62) -> TLR7 agonist 20 (hydrochloride)
TLR7 (cellular pActivity 7.16) -> E104
TLR7 (cellular pActivity 7.3) -> SM 324405
TLR7 (cellular pActivity 7.5) -> SM-276001
TLR7 (cellular pActivity 7.62); TLR8 (cellular pActivity 8.0) -> D18
TLR7 (inhibitor, antagonist; biochemical pActivity 6.0); TLR8 (inhibitor, antagonist; cellular pActivity 6.84; drug target) -> ENPATORAN
TLR8 (agonist, modulator; biochemical pActivity 7.0; cellular pActivity 7.04; drug target) -> MOTOLIMOD
TLR8 (agonist; biochemical pActivity 5.3; cellular pActivity 4.3) -> PD064797
